Organism: Homo sapiens
Source: DisGeNET, all sources
Class: Congenital Abnormality

Score 0.3 or more (16):
- ZIC1 (Zic family zinc finger 1)
- ERF (ETS2 repressor factor)
- FGFR2 (fibroblast growth factor receptor 2)
- TWIST1 (twist family bHLH transcription factor 1)
- BMP2 (bone morphogenetic protein 2)
- EFNB1 (ephrin B1)
- EZH2 (enhancer of zeste 2 polycomb repressive complex 2 subunit)
- FGFR1 (fibroblast growth factor receptor 1)
- SMAD6 (SMAD family member 6)
- NELL1 (neural EGFL like 1)
- TCF12 (transcription factor 12)
- BBS9 (Bardet-Biedl syndrome 9)
- IFT122 (intraflagellar transport 122)
- WDR35 (WD repeat domain 35)
- ALX4 (ALX homeobox 4)
- FREM1 (FRAS1 related extracellular matrix 1)

Score 0.1 to 0.3 (19):
- ARVCF (ARVCF delta catenin family member)
- COMT (catechol-O-methyltransferase)
- MEGF8 (multiple EGF like domains 8)
- FGFR3 (fibroblast growth factor receptor 3)
- GP1BB (glycoprotein Ib platelet subunit beta)
- GPX4 (glutathione peroxidase 4)
- P4HB (prolyl 4-hydroxylase subunit beta)
- PEX5 (peroxisomal biogenesis factor 5)
- RREB1 (ras responsive element binding protein 1)
- TBX1 (T-box transcription factor 1)
- HIRA (histone cell cycle regulator)
- UFD1 (ubiquitin recognition factor in ER associated degradation 1)
- SEC24C (SEC24 homolog C, COPII component)
- SEC24D (SEC24 homolog D, COPII component)
- SLC12A6 (solute carrier family 12 member 6)
- SLC25A24 (solute carrier family 25 member 24)
- RAB23 (RAB23, member RAS oncogene family)
- FERMT1 (FERM domain containing kindlin 1)
- JMJD1C (jumonji domain containing 1C)

Disease: Acrocephaly
UMLS: C0030044
